Relations of Homo sapiens SMYD1 in MSigDB transcription factor motif sets, through Pathway Commons

SMYD1 has its expression controlled by HSF1; HSF2; MEF2A; MEIS1; REPIN1.